# PMC10298993-ijms-24-10319.pdf-7-HSF1 HSF1

Organism: Homo sapiens
Source: Enrichr library Rummagene transcription factors
Set type: gene sets mined from supplementary tables of open-access papers
Resource: https://rummagene.com/

Genes (13):
HSPB8, HSP90B2P, HSPA9, HSPA8, HSP90AB3P, HSPB3, HSP90AB1, HSPB6, HSPB1, HSPD1, HSPBP1, HSPA5, HSP90B1

Study: PMC10298993
